Gene list: Macroangiopathy
Species: Homo sapiens
Database: Harmonizome dataset DisGeNET Gene-Disease Associations
Link: https://www.disgenet.org/browser/0/1/0/C1096293
Set type: disease
Association: gene-disease associations curated from genetic association studies
Measurement: genetic association by data aggregation from genome-wide association and other genetic association studies

Genes (31):
VEGFA, HP, SERPINE1, CAT, CD36, CUBN, SOD2, ADIPOQ, CAD, DPP4, LEP, APOE, NOS3, ACE, CETP, SOD1, SELENOS, GOLGA6A, MTHFR, CCL2, PON1, LEPR, MMP9, REN, EHMT1,
PTAFR, RARRES2, RCBTB1, LPL, CRP, AGT
